Abnormal corneal limbus morphology
Homo sapiens, Human Phenotype Ontology gene annotations

An anomaly of the margin of the cornea overlapped by the sclera.

Identifier: HP:0025348
Synonyms: Abnormality of the corneal limbus
Parent terms: is a Abnormal cornea morphology
Child terms with annotated genes: Limbal edema (1)

Genes with this phenotype in their diseases (2):
- PAX6 (paired box 6): Autosomal dominant keratitis (ORPHA:2334, frequent)
- PITX2 (paired like homeodomain 2): ring dermoid of cornea (OMIM:180550)

Further genes annotated to more specific terms (1):
- SERPING1 (serpin family G member 1)
